Organism: Drosophila melanogaster
Source: FlyEnrichr library GO Biological Process GeneRIF Predicted zscore
Set type: genes predicted for the term from their co-expression with genes already linked to it

Genes (40):
ACC, Acsl, Alas, Als2, Amph, anchor, CLIP-190, speck, Desat1, Dif, HDAC6, Itpr, Lk6, Lpin, LpR1, mAcon1, Marf, Mbs, Men, mfrn, mxt, nec, Nep4, Nf1, PAPLA1,
par-1, Rbcn-3A, Rim2, Sec16, shot, slgA, spir, stmA, sws, Synj, toc, unc-104, Vha55, Wdr62, wkd

Set: water homeostasis (GO:0030104)
